# Gerstmann-Straussler-Scheinker Disease

Organism: Homo sapiens
Source: Enrichr library DisGeNET
Set type: genes associated with a disease
Resource: https://www.disgenet.org

Genes (32):
GCA, PRNP, APOB, ADRA2A, ABCB6, G6PC1, APRT, APP, GGT1, APOE, TSHZ1, PYGL, HNF1A, PLCL1, C4BPA, KCNA3, CARD14, PHKA2, GAA, MAPT, ABCG5, ABCG8, PRDX2, CDHR5, GNAS,
LRPAP1, IL6ST, FAS-AS1, NCOA6, GYG1, ACHE, BTD
